Gene list: PMC6572052 F4
Species: Homo sapiens
Database: Enrichr library PFOCR Pathways 2023
Study: PMC6572052
Set type: genes read from a pathway figure of a published paper
Resource: https://pfocr.wikipathways.org/

Genes (15):
AFP, FGF1, RASSF6, ID2, CCN2, APC, SMAD2, SMAD7, TAFAZZIN, SMAD3, ITGB2, SOX2, AMOT, PATJ, SMAD4
